positive regulation of branching involved in ureteric bud morphogenesis
Sus scrofa, Gene Ontology annotations

Any process that increases the rate, frequency or extent of branching involved in ureteric bud morphogenesis, the process in which the branching structure of the ureteric bud is generated and organized. The ureteric bud is an epithelial tube that grows out from the metanephric duct. The bud elongates and branches to give rise to the ureter and kidney collecting tubules.

Identifier: GO:0090190
Parent terms: is a positive regulation of multicellular organismal process; is a regulation of branching involved in ureteric bud morphogenesis; is a positive regulation of morphogenesis of an epithelium
Regulates: positively regulates branching involved in ureteric bud morphogenesis
Aspect: biological process
Evidence codes: IEA electronic annotation; ISS sequence or structural similarity

Genes annotated directly (1):
- SOX9 (SRY-box transcription factor 9): involved in, IEA; ISS

Genes annotated directly: involved in, IEA (10):
LGR4 GDNF AGT HOXB7 VEGFA LHX1 SOX8 SIX4 GREM1 SMO
